Gene group: MicroRNA MIR105 family (MIR105)
Species: Homo sapiens
Database: HGNC gene groups
Description: References: PMID:24735924, PMID:19509287.
Identifier: HGNC group 1766
Parent terms: subgroup of MicroRNAs (MIR)

Members (2):
- MIR105-1 (microRNA 105-1)
- MIR105-2 (microRNA 105-2)
